Transcription factor: FOXE1 (forkhead box E1)
Species: Homo sapiens
Database: ChEA3 tissue library, urinary
Content: genes co-expressed with the factor in samples of this tissue

Co-expressed genes (300):
TEX19 STAG3 SYCP2 PCSK9 LRRN4 PLCB4 IRX4 ZDHHC7 ISM1 SLN DRC10 ARHGAP40 HCG4B TMEM178B HLA-H TPCN1 ICAM5 PRSS53 IGFN1 HLA-K SMC1B ACTG1P4 PLEKHG4 SLCO4A1 LOXL2
SPEG L1CAM UGCG CNTNAP1 SHOX2 C10orf55 LONRF2P1 MICB TCAM1P CHRDL1 ADRB2 HKDC1 OR3A2 OR1R1 AK5 ITGA3 QPCTL YBX2 TNFSF9 CEP250 TDRD9 GPR156 SLC43A3 TPRA1 WFDC10B
UNC13A IL23A NPC1 BTN2A2 SLC22A31 CPD GPR143 HS3ST3A1 RUNX2 CTD-2192J16.22 AMPD2 TBX15 KCNH1 MDGA2 SCARF1 INHBE RBCK1 MTCYBP16 SBK2 FAM20C PTGER2 XKR7 MTSS2 DUSP5P1 TMEM74B
PNPLA3 FHOD1 ASIC1 SPANXN1 C14orf39 WFDC3 NFKBIZ EPHB1 AGRN ARB2BP PTGFRN LRRC8E TRIM46 PFKFB4 MAPK12 RP11-302I18.1 SSC5D PPFIA4 HEG1 MNMIP1 TGFB2 CPNE7 BCHE SEZ6L2 PVR
CHKB-CPT1B AC008268.2 TP53BP2 DLL3 LRRC20 MMD SLC9A5 VCL AC090945.1 MICAL3 LTBP4 ADCY8 KCNS3 RP11-100G15.7 GPAT2 LDLR TNIK HSD17B7P2 SREBF2 GGT7 ZNF783 CSH2 LAMP2 MEIOB MCU
TRIP10 FHDC1 FKBP10 ENO2 NKX2-4 CALR CLEC11A MGAT5B MAT2A AMIGO2 KCNS1 EMC1 PBX4 MAPK11 PPP1R3G ITGB3 ASAP3 SCD SGSH ARL4C TM9SF4 ARFGAP1 HM13 P3H3 FN1
ELFN2 GSDME CBX8 GPR45 TDRD10 ZNF541 TMEM44 IGSF8 CD40 RTN4R CLSTN1 RP11-1148O4.1 VGF LRP12 NDUFB2P1 ZNF608 MOGS P4HA2 DAGLB PDIA5 SLC16A3 PDIA6 MATN3 EDEM2 SH2D5
MMP24 PPP4R1L PDIA4 ANKZF1 A3GALT2 QSOX2 TNNT1 WNT5B RP11-483E23.4 LINC00265-3P PDP1 OTUB2 ITPKA TLE1 FRMPD2B PSG1 MEGF9 CASK ENTPD6 LAMC1 LAPTM4B SMOX DNM1 CTD-2054N24.1 KCNMA1
ADAMTS12 ANGPTL4 FUCA1 P4HB CDCP1 B3GNT4 FOXG1 USP32P3 TTLL6 LRP8 SYNGR3 RP11-261C10.7 RP11-175P19.2 ELOVL6 GANAB HSPA5 CLDN1 RP11-196G11.1 NHS DHCR24 CCN1 AGPAT4 TRIB3 GPC2 CTSZ
PLAU TNFRSF18 DSCAML1 FAM90A4P PPP1R18 PRKRIP1 GJC1 P4HA1 NEK6 GFRA1 OR3A1 CYP26C1 FGFR1 MMP15 CLDN12 MAP3K9 EREG GTPBP2 HIF1A NPTXR TOP3B DUSP10 PROCR CAMK2N2 TNFRSF6B
SIGLEC15 GGTLC4P NEFH SEMA3A SLC35G2 DCAF12L2 ERLIN1 SNPH NYX STX16 ZNF274 ACTG1P13 SNAPC1 GUSB RTEL1-TNFRSF6B GRN AJUBA OTX1 KREMEN2 ANO9 SFXN3 LRSAM1 GS1-393G12.13 LIF KIAA0513
GALNT14 ATP8B3 FLNC RAB3B TRPC4AP KCNIP3 ADGRB2 MMP14 SPMAP2 IL4I1 RPL21P111 CNIH3 HAVCR1 XXBAC-BCX105D18.9 RPL12P33 SIRPA AC093838.4 TNFRSF8 C3 CYRIA RIN1 OXCT2 UGGT1 HMGA2 TMEM39A
